Organism: Homo sapiens
Source: BloodGen3 blood transcription modules
Method: co-expression across 16 blood transcriptome conditions

Genes (46):
RPL5, RPL8, LOC645899, LOC645683, RPL10A, RPS3, RPL27, RPS27A, RPLP1, RPL12, RPL9, LOC441246, RPS20, LOC646766, LOC646200, TOMM7, EEF1B2, RPL35A, LOC388524, LOC643433, RPS13, RPL18, LOC642250, LOC653232, LOC653314,
RPS14, RPL6, LOC731096, EEF2, RPL4, LOC649150, LOC649447, RPL35, RPS18, LOC440589, LOC646195, RPS15, RPL17, RPL18A, RPL36, LOC441876, RPS17, LOC649821, LOC646483, LOC644029, RPL19

Module: M11.1 Protein synthesis
Module aggregate: A1
